cholesterol binding (GO:0015485)
Homo sapiens, miEAA, GO Annotations indirect mature

microRNAs (670):
hsa-let-7a-5p, hsa-let-7b-5p, hsa-let-7c-3p, hsa-miR-1-3p, hsa-miR-101-3p, hsa-miR-103a-3p, hsa-miR-103b, hsa-miR-106a-3p, hsa-miR-106a-5p, hsa-miR-106b-5p, hsa-miR-107, hsa-miR-10a-5p, hsa-miR-10b-5p, hsa-miR-1200, hsa-miR-1207-5p, hsa-miR-122-3p, hsa-miR-122-5p, hsa-miR-1225-3p, hsa-miR-1227-5p, hsa-miR-1233-3p, hsa-miR-1236-3p, hsa-miR-1238-3p, hsa-miR-124-3p, hsa-miR-1249-3p, hsa-miR-1249-5p,
hsa-miR-1252-3p, hsa-miR-125a-3p, hsa-miR-125a-5p, hsa-miR-125b-5p, hsa-miR-1260a, hsa-miR-1260b, hsa-miR-1261, hsa-miR-1262, hsa-miR-1264, hsa-miR-1265, hsa-miR-1273h-5p, hsa-miR-1276, hsa-miR-1277-5p, hsa-miR-128-1-5p, hsa-miR-128-2-5p, hsa-miR-128-3p, hsa-miR-1285-5p, hsa-miR-1289, hsa-miR-129-5p, hsa-miR-1301-3p, hsa-miR-1303, hsa-miR-1304-3p, hsa-miR-1304-5p, hsa-miR-1305, hsa-miR-130a-3p,
hsa-miR-130b-3p, hsa-miR-130b-5p, hsa-miR-132-3p, hsa-miR-1321, hsa-miR-135a-5p, hsa-miR-135b-5p, hsa-miR-136-5p, hsa-miR-142-3p, hsa-miR-142-5p, hsa-miR-143-3p, hsa-miR-143-5p, hsa-miR-145-3p, hsa-miR-146a-5p, hsa-miR-148a-5p, hsa-miR-148b-3p, hsa-miR-149-3p, hsa-miR-149-5p, hsa-miR-153-3p, hsa-miR-1539, hsa-miR-155-5p, hsa-miR-15a-5p, hsa-miR-15b-5p, hsa-miR-16-5p, hsa-miR-17-5p, hsa-miR-181a-2-3p,
hsa-miR-181a-5p, hsa-miR-181b-5p, hsa-miR-181c-5p, hsa-miR-181d-3p, hsa-miR-181d-5p, hsa-miR-1827, hsa-miR-183-3p, hsa-miR-183-5p, hsa-miR-186-5p, hsa-miR-188-3p, hsa-miR-190a-3p, hsa-miR-1910-3p, hsa-miR-1911-3p, hsa-miR-1911-5p, hsa-miR-1913, hsa-miR-192-3p, hsa-miR-192-5p, hsa-miR-193b-3p, hsa-miR-194-5p, hsa-miR-195-5p, hsa-miR-196a-5p, hsa-miR-197-3p, hsa-miR-1972, hsa-miR-1976, hsa-miR-199a-5p,
hsa-miR-19a-3p, hsa-miR-200a-5p, hsa-miR-200b-5p, hsa-miR-203a-3p, hsa-miR-204-3p, hsa-miR-205-3p, hsa-miR-2053, hsa-miR-206, hsa-miR-208a-5p, hsa-miR-208b-5p, hsa-miR-20a-5p, hsa-miR-20b-3p, hsa-miR-20b-5p, hsa-miR-21-5p, hsa-miR-2113, hsa-miR-2116-3p, hsa-miR-212-3p, hsa-miR-215-5p, hsa-miR-217-5p, hsa-miR-218-5p, hsa-miR-222-3p, hsa-miR-224-5p, hsa-miR-2278, hsa-miR-2355-3p, hsa-miR-24-1-5p,
hsa-miR-24-2-5p, hsa-miR-24-3p, hsa-miR-2467-5p, hsa-miR-2681-3p, hsa-miR-2682-3p, hsa-miR-26a-5p, hsa-miR-26b-5p, hsa-miR-27a-3p, hsa-miR-27b-3p, hsa-miR-2861, hsa-miR-29a-3p, hsa-miR-301a-3p, hsa-miR-301b-3p, hsa-miR-302a-3p, hsa-miR-302c-3p, hsa-miR-3074-5p, hsa-miR-30a-3p, hsa-miR-30a-5p, hsa-miR-30b-3p, hsa-miR-30b-5p, hsa-miR-30c-1-3p, hsa-miR-30c-2-3p, hsa-miR-30c-5p, hsa-miR-30d-3p, hsa-miR-30d-5p,
hsa-miR-30e-3p, hsa-miR-30e-5p, hsa-miR-3120-3p, hsa-miR-3121-5p, hsa-miR-3122, hsa-miR-3124-3p, hsa-miR-3127-3p, hsa-miR-3130-3p, hsa-miR-3135b, hsa-miR-3137, hsa-miR-3138, hsa-miR-3140-3p, hsa-miR-3145-3p, hsa-miR-3149, hsa-miR-3151-3p, hsa-miR-3152-3p, hsa-miR-3152-5p, hsa-miR-3155a, hsa-miR-3155b, hsa-miR-3156-3p, hsa-miR-3156-5p, hsa-miR-3158-5p, hsa-miR-3163, hsa-miR-3174, hsa-miR-3179,
hsa-miR-3184-3p, hsa-miR-3190-3p, hsa-miR-3190-5p, hsa-miR-3191-5p, hsa-miR-3192-3p, hsa-miR-3192-5p, hsa-miR-3194-5p, hsa-miR-3198, hsa-miR-32-5p, hsa-miR-3200-5p, hsa-miR-3201, hsa-miR-3202, hsa-miR-320a-3p, hsa-miR-320c, hsa-miR-324-3p, hsa-miR-324-5p, hsa-miR-326, hsa-miR-329-3p, hsa-miR-330-3p, hsa-miR-330-5p, hsa-miR-335-5p, hsa-miR-338-5p, hsa-miR-339-5p, hsa-miR-33a-3p, hsa-miR-33a-5p,
hsa-miR-33b-3p, hsa-miR-33b-5p, hsa-miR-340-5p, hsa-miR-345-3p, hsa-miR-34a-3p, hsa-miR-34a-5p, hsa-miR-34b-5p, hsa-miR-34c-5p, hsa-miR-3609, hsa-miR-3613-3p, hsa-miR-362-3p, hsa-miR-3646, hsa-miR-3652, hsa-miR-3654, hsa-miR-3658, hsa-miR-365a-3p, hsa-miR-3663-3p, hsa-miR-3664-3p, hsa-miR-3666, hsa-miR-3667-3p, hsa-miR-3672, hsa-miR-3675-3p, hsa-miR-3680-3p, hsa-miR-3682-3p, hsa-miR-3686,
hsa-miR-3688-3p, hsa-miR-3689a-3p, hsa-miR-3689b-3p, hsa-miR-3689c, hsa-miR-3689d, hsa-miR-369-3p, hsa-miR-3714, hsa-miR-371a-5p, hsa-miR-371b-5p, hsa-miR-372-5p, hsa-miR-373-5p, hsa-miR-374a-5p, hsa-miR-374b-5p, hsa-miR-375-3p, hsa-miR-377-5p, hsa-miR-378a-5p, hsa-miR-383-3p, hsa-miR-3909, hsa-miR-3913-5p, hsa-miR-3918, hsa-miR-3926, hsa-miR-3929, hsa-miR-3934-3p, hsa-miR-3934-5p, hsa-miR-3937,
hsa-miR-3938, hsa-miR-3942-3p, hsa-miR-3973, hsa-miR-410-3p, hsa-miR-412-3p, hsa-miR-423-5p, hsa-miR-424-5p, hsa-miR-4252, hsa-miR-4263, hsa-miR-4267, hsa-miR-4270, hsa-miR-4271, hsa-miR-4277, hsa-miR-4279, hsa-miR-4284, hsa-miR-4293, hsa-miR-4294, hsa-miR-4295, hsa-miR-4301, hsa-miR-4309, hsa-miR-431-5p, hsa-miR-4312, hsa-miR-4313, hsa-miR-4314, hsa-miR-4319,
hsa-miR-4323, hsa-miR-4324, hsa-miR-4421, hsa-miR-4423-3p, hsa-miR-4423-5p, hsa-miR-4424, hsa-miR-4430, hsa-miR-4432, hsa-miR-4433a-3p, hsa-miR-4436b-5p, hsa-miR-4438, hsa-miR-4441, hsa-miR-4446-5p, hsa-miR-4452, hsa-miR-4453, hsa-miR-4463, hsa-miR-4468, hsa-miR-4473, hsa-miR-4474-5p, hsa-miR-4476, hsa-miR-4477b, hsa-miR-4478, hsa-miR-4486, hsa-miR-4487, hsa-miR-4493,
hsa-miR-449b-3p, hsa-miR-4502, hsa-miR-450a-1-3p, hsa-miR-450b-5p, hsa-miR-4510, hsa-miR-4512, hsa-miR-4514, hsa-miR-4517, hsa-miR-4519, hsa-miR-451b, hsa-miR-4520-3p, hsa-miR-4530, hsa-miR-4534, hsa-miR-4536-5p, hsa-miR-4538, hsa-miR-454-3p, hsa-miR-4633-3p, hsa-miR-4635, hsa-miR-4638-3p, hsa-miR-4640-5p, hsa-miR-4645-5p, hsa-miR-4646-5p, hsa-miR-4649-3p, hsa-miR-4649-5p, hsa-miR-4659a-3p,
hsa-miR-4659b-3p, hsa-miR-4661-3p, hsa-miR-4662a-5p, hsa-miR-4672, hsa-miR-4673, hsa-miR-4682, hsa-miR-4684-5p, hsa-miR-4690-3p, hsa-miR-4691-3p, hsa-miR-4691-5p, hsa-miR-4692, hsa-miR-4695-3p, hsa-miR-4695-5p, hsa-miR-4696, hsa-miR-4701-3p, hsa-miR-4703-3p, hsa-miR-4708-5p, hsa-miR-4712-3p, hsa-miR-4722-3p, hsa-miR-4722-5p, hsa-miR-4726-5p, hsa-miR-4728-5p, hsa-miR-4732-3p, hsa-miR-4733-5p, hsa-miR-4735-5p,
hsa-miR-4739, hsa-miR-4740-3p, hsa-miR-4742-3p, hsa-miR-4747-5p, hsa-miR-4751, hsa-miR-4753-3p, hsa-miR-4755-3p, hsa-miR-4755-5p, hsa-miR-4756-5p, hsa-miR-4757-3p, hsa-miR-4762-3p, hsa-miR-4762-5p, hsa-miR-4763-3p, hsa-miR-4768-3p, hsa-miR-4770, hsa-miR-4771, hsa-miR-4772-3p, hsa-miR-4774-3p, hsa-miR-4775, hsa-miR-4776-3p, hsa-miR-4778-3p, hsa-miR-4778-5p, hsa-miR-4781-3p, hsa-miR-4786-5p, hsa-miR-4789-5p,
hsa-miR-4791, hsa-miR-4793-3p, hsa-miR-4796-3p, hsa-miR-483-3p, hsa-miR-484, hsa-miR-485-5p, hsa-miR-487b-5p, hsa-miR-488-5p, hsa-miR-497-5p, hsa-miR-5003-3p, hsa-miR-5004-3p, hsa-miR-5006-3p, hsa-miR-5007-5p, hsa-miR-500a-3p, hsa-miR-500a-5p, hsa-miR-500b-3p, hsa-miR-501-5p, hsa-miR-5010-3p, hsa-miR-5011-5p, hsa-miR-504-3p, hsa-miR-507, hsa-miR-508-5p, hsa-miR-510-5p, hsa-miR-511-3p, hsa-miR-512-3p,
hsa-miR-512-5p, hsa-miR-513a-5p, hsa-miR-513c-5p, hsa-miR-514b-5p, hsa-miR-516b-5p, hsa-miR-518c-5p, hsa-miR-5193, hsa-miR-5196-5p, hsa-miR-5197-5p, hsa-miR-519d-3p, hsa-miR-519d-5p, hsa-miR-520d-5p, hsa-miR-520f-3p, hsa-miR-520g-3p, hsa-miR-520h, hsa-miR-524-5p, hsa-miR-526b-3p, hsa-miR-526b-5p, hsa-miR-539-5p, hsa-miR-545-3p, hsa-miR-548a-3p, hsa-miR-548a-5p, hsa-miR-548aa, hsa-miR-548ab, hsa-miR-548ac,
hsa-miR-548ad-5p, hsa-miR-548ae-3p, hsa-miR-548ae-5p, hsa-miR-548ah-3p, hsa-miR-548ah-5p, hsa-miR-548aj-3p, hsa-miR-548ak, hsa-miR-548am-3p, hsa-miR-548am-5p, hsa-miR-548ap-3p, hsa-miR-548ap-5p, hsa-miR-548aq-3p, hsa-miR-548aq-5p, hsa-miR-548ar-3p, hsa-miR-548ar-5p, hsa-miR-548as-3p, hsa-miR-548as-5p, hsa-miR-548at-3p, hsa-miR-548au-5p, hsa-miR-548ay-3p, hsa-miR-548ay-5p, hsa-miR-548az-3p, hsa-miR-548b-5p, hsa-miR-548bb-3p, hsa-miR-548bb-5p,
hsa-miR-548c-3p, hsa-miR-548c-5p, hsa-miR-548d-3p, hsa-miR-548d-5p, hsa-miR-548e-3p, hsa-miR-548e-5p, hsa-miR-548f-3p, hsa-miR-548g-3p, hsa-miR-548h-3p, hsa-miR-548h-5p, hsa-miR-548i, hsa-miR-548j-3p, hsa-miR-548j-5p, hsa-miR-548n, hsa-miR-548o-5p, hsa-miR-548s, hsa-miR-548t-3p, hsa-miR-548w, hsa-miR-548x-3p, hsa-miR-548y, hsa-miR-548z, hsa-miR-550b-3p, hsa-miR-551b-5p, hsa-miR-552-3p, hsa-miR-556-5p,
hsa-miR-557, hsa-miR-558, hsa-miR-5582-3p, hsa-miR-5583-3p, hsa-miR-5589-3p, hsa-miR-559, hsa-miR-5590-3p, hsa-miR-561-3p, hsa-miR-564, hsa-miR-5685, hsa-miR-5690, hsa-miR-5692b, hsa-miR-5692c, hsa-miR-5693, hsa-miR-5698, hsa-miR-5699-3p, hsa-miR-5699-5p, hsa-miR-5702, hsa-miR-578, hsa-miR-582-5p, hsa-miR-584-3p, hsa-miR-590-3p, hsa-miR-593-3p, hsa-miR-601, hsa-miR-605-3p,
hsa-miR-605-5p, hsa-miR-6076, hsa-miR-6083, hsa-miR-6086, hsa-miR-6088, hsa-miR-6126, hsa-miR-6127, hsa-miR-6129, hsa-miR-613, hsa-miR-6130, hsa-miR-6132, hsa-miR-6133, hsa-miR-6134, hsa-miR-615-3p, hsa-miR-616-5p, hsa-miR-6165, hsa-miR-619-5p, hsa-miR-622, hsa-miR-627-3p, hsa-miR-630, hsa-miR-636, hsa-miR-6499-3p, hsa-miR-6500-5p, hsa-miR-6501-3p, hsa-miR-6501-5p,
hsa-miR-6504-3p, hsa-miR-6506-5p, hsa-miR-6509-3p, hsa-miR-651-3p, hsa-miR-6511a-5p, hsa-miR-6512-3p, hsa-miR-6513-5p, hsa-miR-6515-3p, hsa-miR-660-3p, hsa-miR-661, hsa-miR-662, hsa-miR-665, hsa-miR-668-3p, hsa-miR-670-3p, hsa-miR-670-5p, hsa-miR-6720-5p, hsa-miR-6722-5p, hsa-miR-6727-3p, hsa-miR-6729-5p, hsa-miR-6731-3p, hsa-miR-6732-3p, hsa-miR-6734-3p, hsa-miR-6736-3p, hsa-miR-6736-5p, hsa-miR-6746-5p,
hsa-miR-6747-3p, hsa-miR-6748-5p, hsa-miR-6749-3p, hsa-miR-6752-3p, hsa-miR-6753-5p, hsa-miR-6754-3p, hsa-miR-6754-5p, hsa-miR-6756-3p, hsa-miR-676-3p, hsa-miR-6761-5p, hsa-miR-6762-5p, hsa-miR-6764-3p, hsa-miR-6765-5p, hsa-miR-6768-5p, hsa-miR-6769a-5p, hsa-miR-6769b-5p, hsa-miR-6771-3p, hsa-miR-6771-5p, hsa-miR-6777-3p, hsa-miR-6778-3p, hsa-miR-6779-5p, hsa-miR-6780a-5p, hsa-miR-6781-3p, hsa-miR-6785-5p, hsa-miR-6787-3p,
hsa-miR-6788-5p, hsa-miR-6790-3p, hsa-miR-6791-3p, hsa-miR-6792-3p, hsa-miR-6796-3p, hsa-miR-6797-3p, hsa-miR-6797-5p, hsa-miR-6799-5p, hsa-miR-6801-3p, hsa-miR-6807-3p, hsa-miR-6807-5p, hsa-miR-6808-5p, hsa-miR-6810-3p, hsa-miR-6817-3p, hsa-miR-6818-3p, hsa-miR-6821-3p, hsa-miR-6824-3p, hsa-miR-6826-3p, hsa-miR-6829-3p, hsa-miR-6832-3p, hsa-miR-6833-5p, hsa-miR-6835-3p, hsa-miR-6836-3p, hsa-miR-6836-5p, hsa-miR-6837-3p,
hsa-miR-6838-5p, hsa-miR-6840-3p, hsa-miR-6845-5p, hsa-miR-6849-3p, hsa-miR-6851-5p, hsa-miR-6852-3p, hsa-miR-6864-3p, hsa-miR-6864-5p, hsa-miR-6869-5p, hsa-miR-6873-3p, hsa-miR-6874-5p, hsa-miR-6875-3p, hsa-miR-6876-5p, hsa-miR-6880-5p, hsa-miR-6881-3p, hsa-miR-6882-5p, hsa-miR-6883-5p, hsa-miR-6884-5p, hsa-miR-6890-3p, hsa-miR-6893-5p, hsa-miR-6895-3p, hsa-miR-7-5p, hsa-miR-7106-5p, hsa-miR-7110-3p, hsa-miR-7113-3p,
hsa-miR-7113-5p, hsa-miR-7114-5p, hsa-miR-7151-3p, hsa-miR-7152-5p, hsa-miR-7154-3p, hsa-miR-7160-5p, hsa-miR-744-3p, hsa-miR-744-5p, hsa-miR-764, hsa-miR-765, hsa-miR-766-3p, hsa-miR-766-5p, hsa-miR-769-3p, hsa-miR-769-5p, hsa-miR-7703, hsa-miR-7844-5p, hsa-miR-7847-3p, hsa-miR-7856-5p, hsa-miR-7977, hsa-miR-8055, hsa-miR-8063, hsa-miR-8068, hsa-miR-8070, hsa-miR-8071, hsa-miR-8076,
hsa-miR-8077, hsa-miR-8080, hsa-miR-8082, hsa-miR-8086, hsa-miR-8087, hsa-miR-8485, hsa-miR-873-5p, hsa-miR-877-3p, hsa-miR-877-5p, hsa-miR-887-5p, hsa-miR-889-5p, hsa-miR-924, hsa-miR-92a-3p, hsa-miR-92b-3p, hsa-miR-93-5p, hsa-miR-939-3p, hsa-miR-940, hsa-miR-98-5p, hsa-miR-99a-3p, hsa-miR-99b-3p
